metallocarboxypeptidase activity
Aspergillus nidulans FGSC A4, Gene Ontology annotations

Catalysis of the hydrolysis of a single C-terminal amino acid residue from a polypeptide chain by a mechanism in which water acts as a nucleophile, one or two metal ions hold the water molecule in place, and charged amino acid side chains are ligands for the metal ions.

Identifier: GO:0004181
Parent terms: is a carboxypeptidase activity; is a metalloexopeptidase activity
Aspect: molecular function
Evidence codes: IBA biological aspect of ancestor; IEA electronic annotation; ISS sequence or structural similarity

Genes annotated directly (3):
- cps1 (Gly-Xaa carboxypeptidase): enables, IEA
- ANIA_07121 (M14 family metallopeptidase): enables, IBA; IEA
- ANIA_10986 (M20 family metallopeptidase): enables, IEA

Shown not to apply (1):
- ecm14: enables, IBA; ISS
